Organism: Xenopus laevis
Source: Gene Ontology annotations
Aspect: biological process
Evidence codes: IEA electronic annotation

Genes annotated directly (1):
- ankrd53.L (ankyrin repeat domain 53 L homeolog): acts upstream of or within, IEA

GO term: regulation of mitotic cytokinesis
Any process that modulates the frequency, rate or extent of mitotic cytokinesis.
Identifier: GO:1902412
Synonyms: regulation of cytokinesis after mitosis
Parent terms: is a regulation of cytokinesis
Regulates: regulates mitotic cytokinesis
